Phleum pratense: curated Gene Ontology annotations
Source: UniProt-GOA
Evidence codes: IDA direct assay; ISS sequence or structural similarity

RNA nuclease activity (molecular function, GO:0004540)
- Q40963 (Pollen allergen Phl p 5b): enables, IDA PMID:7729555

plant-type cell wall loosening (biological process, GO:0009828)
- PHLPI (Pollen allergen Phl p 1): involved in, ISS
- PHLPII (Pollen allergen Phl p 2): involved in, ISS
